# gamma-aminobutyric acid transmembrane transporter activity (GO:0015185)

Organism: Mus musculus
Source: miEAA, GO Annotations indirect mature

microRNAs (23):
- mmu-miR-1187
- mmu-miR-1198-5p
- mmu-miR-136-5p
- mmu-miR-149-5p
- mmu-miR-297a-5p
- mmu-miR-297b-5p
- mmu-miR-297c-5p
- mmu-miR-30e-5p
- mmu-miR-324-3p
- mmu-miR-362-5p
- mmu-miR-425-5p
- mmu-miR-466a-5p
- mmu-miR-466d-5p
- mmu-miR-466e-5p
- mmu-miR-466i-5p
- mmu-miR-466k
- mmu-miR-466l-5p
- mmu-miR-466p-5p
- mmu-miR-511-3p
- mmu-miR-541-5p
- mmu-miR-675-3p
- mmu-miR-758-3p
- mmu-miR-9-5p
